Organism: Mus musculus
Source: Gene Ontology annotations
Aspect: cellular component
Evidence codes: IBA biological aspect of ancestor; IDA direct assay; IEA electronic annotation; ISO sequence orthology; ISS sequence or structural similarity

Genes annotated directly (28):
- Snap91 (synaptosomal-associated protein 91): is active in, IBA | located in, IEA; ISO
- Clvs1 (clavesin 1): is active in, IBA | located in, ISS; IEA; ISO
- Hip1r (huntingtin interacting protein 1 related): is active in, IBA | located in, IDA (part of brain) PMID:10613908; ISS; IEA; ISO
- Gas7 (growth arrest specific 7): is active in, IBA
- Fcho1 (FCH domain only 1): is active in, IBA
- Lmbrd1 (LMBR1 domain containing 1): located in, IDA PMID:24078630; IEA
- Dvl2 (dishevelled segment polarity protein 2): located in, IDA (part of 4-8 cell stage embryo) PMID:17005174
- Snx18 (sorting nexin 18): colocalizes with, ISS; ISO
- Snx9 (sorting nexin 9): colocalizes with, ISS; IEA; ISO | located in, IEA
- Dnajc6 (DnaJ heat shock protein family (Hsp40) member C6): located in, ISS; IEA
- Scamp1 (secretory carrier membrane protein 1): located in, ISO; IEA
- Snx3 (sorting nexin 3): located in, ISS; ISO
- Ston2 (stonin 2): located in, IDA (part of CNS neuron (sensu Vertebrata); part of hippocampus) PMID:14726597
- Vamp2 (vesicle-associated membrane protein 2): located in, ISS; ISO
- Dennd1a (DENN domain containing 1A): is active in, IBA | located in, IDA PMID:17182770; ISO
- Hip1 (huntingtin interacting protein 1): is active in, IBA | located in, ISO; IEA; ISO PMID:11577110
- Dvl1 (dishevelled segment polarity protein 1): located in, IDA (part of 4-8 cell stage embryo) PMID:17005174
- Eps15 (EGFR pathway substrate 15): located in, IDA PMID:17626015
- Hax1 (HCLS1 associated X-1): is active in, IBA | located in, ISO; IEA
- Vps16 (VSP16 CORVET/HOPS core subunit): located in, IDA PMID:21411634; IEA
- Clvs2 (clavesin 2): is active in, IBA | located in, ISS; IEA; ISO
- Vti1a: located in, ISS; ISO
- Picalm (phosphatidylinositol binding clathrin assembly protein): is active in, IBA | located in, IEA; ISO
- Aak1 (AP2 associated kinase 1): located in, ISS
- Gpr107 (G protein-coupled receptor 107): is active in, IBA | located in, IDA PMID:24849652
- Fcho2 (FCH domain only 2): is active in, IBA | located in, IDA PMID:21762413; ISO
- Ap1g1 (adaptor protein complex AP-1, gamma 1 subunit): located in, IEA; ISO PMID:12536145
- Sgip1 (SH3-domain GRB2-like (endophilin) interacting protein 1): located in, IDA PMID:17626015; IDA (part of neuroblast (sensu Vertebrata)) PMID:17626015

Genes annotated directly: located in, ISO (11):
Ap2a1, Aqp2, Bcap31, Clta, Dab2, Dnm1, Htt, Lrp1, Plcg1, Rgs19, Vamp3

Genes annotated directly: located in, IEA (25):
Btbd8, Abcb4, Astn2, Scyl2, Astn1, Myo6, Ttpal, Cpne6, Dennd1c, Tbc1d24, Adam10, Vps33a, Aftph, Wipi1, Rab35, Sh3bp4, Synrg, Rnf216, Dennd1b, Heatr5b, Folr1, Myo1e, Vps18, Pank1, Vps11

Genes annotated directly: located in, IEA; ISO (12):
- Gga2 (golgi associated, gamma adaptin ear containing, ARF binding protein 2)
- Slc2a4 (solute carrier family 2 (facilitated glucose transporter), member 4)
- Sort1 (sortilin 1)
- Vps33b (vacuolar protein sorting 33B)
- Numb (NUMB endocytic adaptor protein)
- Vps41 (VPS41 HOPS complex subunit)
- Epn3 (epsin 3)
- Cltc (clathrin heavy chain)
- Clint1 (clathrin interactor 1)
- Pheta1 (PH domain containing endocytic trafficking adaptor 1)
- Tnk2 (tyrosine kinase, non-receptor, 2)
- Pheta2 (PH domain containing endocytic trafficking adaptor 2)

Genes annotated directly: located in, ISS; IEA; ISO (6):
- Pik3c2a (phosphatidylinositol-4-phosphate 3-kinase catalytic subunit type 2 alpha)
- Ocrl (OCRL, inositol polyphosphate-5-phosphatase)
- Ccdc158 (coiled-coil domain containing 158)
- Dnm2 (dynamin 2)
- Mall (mal, T cell differentiation protein-like)
- Gak (cyclin G associated kinase)

Shown not to apply (1):
- Fcho2 : colocalizes with, IDA PMID:20448150

Further genes annotated to more specific terms (91):
- Edn1 (endothelin 1)
- Necap1 (NECAP endocytosis associated 1)
- Nrgn (neurogranin)
- Inpp5f (inositol polyphosphate-5-phosphatase F)
- Atp6v0b (ATPase, H+ transporting, lysosomal V0 subunit B)
- Tbc1d5 (TBC1 domain family, member 5)
- Atp6v0a1 (ATPase, H+ transporting, lysosomal V0 subunit A1)
- Otof (otoferlin)
- Ap1g2 (adaptor protein complex AP-1, gamma 2 subunit)
- Gad2 (glutamic acid decarboxylase 2)
- Reep6 (receptor accessory protein 6)
- Slc5a7 (solute carrier family 5 (choline transporter), member 7)
- Unc13d (unc-13 homolog D)
- Cracr2a (calcium release activated channel regulator 2A)
- Igf2r (insulin-like growth factor 2 receptor)
- Rab13 (RAB13, member RAS oncogene family)
- Atp6ap1 (ATPase, H+ transporting, lysosomal accessory protein 1)
- Enthd1 (ENTH domain containing 1)
- Gopc (golgi associated PDZ and coiled-coil motif containing)
- Atp6v1e1 (ATPase, H+ transporting, lysosomal V1 subunit E1)
- Ap2b1 (adaptor-related protein complex 2, beta 1 subunit)
- Ap2m1 (adaptor-related protein complex 2, mu 1 subunit)
- Atp6v1d (ATPase, H+ transporting, lysosomal V1 subunit D)
- Rab8b (RAB8B, member RAS oncogene family)
- Atp6v1b2 (ATPase, H+ transporting, lysosomal V1 subunit B2)
- Atp6v0d1 (ATPase, H+ transporting, lysosomal V0 subunit D1)
- Ap1s2 (adaptor-related protein complex 1, sigma 2 subunit)
- Atp6v0c (ATPase, H+ transporting, lysosomal V0 subunit C)
- Atp6v1f (ATPase, H+ transporting, lysosomal V1 subunit F)
- Atp6v0e2 (ATPase, H+ transporting, lysosomal V0 subunit E2)
- Ap3b2 (adaptor-related protein complex 3, beta 2 subunit)
- Spg21 (SPG21, maspardin)
- Lyz1 (lysozyme 1)
- Ap3b1 (adaptor-related protein complex 3, beta 1 subunit)
- Ap1m1 (adaptor-related protein complex AP-1, mu subunit 1)
- Syn1 (synapsin I)
- Syt11 (synaptotagmin XI)
- Gad1 (glutamate decarboxylase 1)
- Pi4k2a (phosphatidylinositol 4-kinase type 2 alpha)
- Ap4b1 (adaptor-related protein complex AP-4, beta 1)
- Oca2 (oculocutaneous albinism II)
- Epn2 (epsin 2)
- Rab12 (RAB12, member RAS oncogene family)
- Ctla4 (cytotoxic T-lymphocyte-associated protein 4)
- Ece1 (endothelin converting enzyme 1)
- Tyrp1 (tyrosinase-related protein 1)
- Ap1b1 (adaptor protein complex AP-1, beta 1 subunit)
- Ston1 (stonin 1)
- Necap2 (NECAP endocytosis associated 2)
- Cltb (clathrin light chain B)
- Epn1 (epsin 1)
- Syp (synaptophysin)
- Dbnl (drebrin-like)
- Slc18a3 (solute carrier family 18 (vesicular monoamine), member 3)
- Apold1 (apolipoprotein L domain containing 1)
- Rab8a (RAB8A, member RAS oncogene family)
- Atp6v1c1 (ATPase, H+ transporting, lysosomal V1 subunit C1)
- Dtnbp1 (dystrobrevin binding protein 1)
- Tgoln1 (trans-golgi network protein)
- Clrn1 (clarin 1)
- Clba1 (clathrin binding box of aftiphilin containing 1)
- Rnasek (ribonuclease, RNase K)
- Dnajc5 (DnaJ heat shock protein family (Hsp40) member C5)
- Atp6ap2 (ATPase, H+ transporting, lysosomal accessory protein 2)
- Cemip (cell migration inducing protein, hyaluronan binding)
- Rassf9 (Ras association (RalGDS/AF-6) domain family (N-terminal) member 9)
- Atp6v1g2 (ATPase, H+ transporting, lysosomal V1 subunit G2)
- Slc30a3 (solute carrier family 30 (zinc transporter), member 3)
- Rab3a (RAB3A, member RAS oncogene family)
- Rab14 (RAB14, member RAS oncogene family)
- Ap1s1 (adaptor protein complex AP-1, sigma 1)
- Tmed10 (transmembrane p24 trafficking protein 10)
- Arc (activity regulated cytoskeletal-associated protein)
- Rab27b (RAB27B, member RAS oncogene family)
- Tgoln2 (trans-golgi network protein 2)
- Ap1m2 (adaptor protein complex AP-1, mu 2 subunit)
- Ap2s1 (adaptor-related protein complex 2, sigma 1 subunit)
- Steap2 (six transmembrane epithelial antigen of prostate 2)
- Ap2a2 (adaptor-related protein complex 2, alpha 2 subunit)
- Rab27a (RAB27A, member RAS oncogene family)
- Ngfr (nerve growth factor receptor (TNFR superfamily, member 16))
- Furin (furin, paired basic amino acid cleaving enzyme)
- Adcy8 (adenylate cyclase 8)
- Slc17a8 (solute carrier family 17 (sodium-dependent inorganic phosphate cotransporter), member 8)
- Vwf (Von Willebrand factor)
- Lyz2 (lysozyme 2)
- Atp6v1a (ATPase, H+ transporting, lysosomal V1 subunit A)
- Atp6v1h (ATPase, H+ transporting, lysosomal V1 subunit H)
- Atp6ap1l (ATPase, H+ transporting, lysosomal accessory protein 1-like)
- Ap1s3 (adaptor-related protein complex AP-1, sigma 3)
- Atp7a (ATPase, copper transporting, alpha polypeptide)

GO term: clathrin-coated vesicle
A vesicle with a coat formed of clathrin connected to the membrane via one of the clathrin adaptor complexes.
Identifier: GO:0030136
Parent terms: is a coated vesicle
Child terms with annotated genes: trans-Golgi network transport vesicle (40); clathrin-coated vesicle membrane (79); Weibel-Palade body (7); clathrin-coated endocytic vesicle (27); clathrin-sculpted vesicle (12)
